Organism: Homo sapiens
Source: Harmonizome dataset PFOCR Pathway Figure Associations 2023
Set type: pathway

Genes (21):
- TRAF3 (TNF receptor associated factor 3)
- CXCL5 (C-X-C motif chemokine ligand 5)
- TBK1 (TANK binding kinase 1)
- CXCL10 (C-X-C motif chemokine ligand 10)
- B2M (beta-2-microglobulin)
- CXCL9 (C-X-C motif chemokine ligand 9)
- CXCL3 (C-X-C motif chemokine ligand 3)
- IRF3 (interferon regulatory factor 3)
- CXCL2 (C-X-C motif chemokine ligand 2)
- CXCL1 (C-X-C motif chemokine ligand 1)
- CXCR3 (C-X-C motif chemokine receptor 3)
- IL6 (interleukin 6)
- IL1B (interleukin 1 beta)
- STAT1 (signal transducer and activator of transcription 1)
- TLR1 (toll like receptor 1)
- CXCL11 (C-X-C motif chemokine ligand 11)
- CIITA (class II major histocompatibility complex transactivator)
- TLR3 (toll like receptor 3)
- CXCL6 (C-X-C motif chemokine ligand 6)
- TLR2 (toll like receptor 2)
- RAC1 (Rac family small GTPase 1)

Set: PMC3094296__F1
KEGG pathways used for the influence approach (Pathway Figure Optical Character Recognition, )
Study: PMC3094296
Link: https://pfocr.wikipathways.org/figures/PMC3094296__F1.html
